microRNA set: establishment of synaptic specificity at neuromuscular junction (GO:0007529)
Species: Homo sapiens
Database: miEAA, GO Annotations indirect mature

microRNAs (38):
hsa-miR-20b-5p, hsa-miR-4706, hsa-miR-1193, hsa-miR-526b-3p, hsa-miR-6733-5p, hsa-miR-6821-3p, hsa-miR-20a-5p, hsa-miR-6848-3p, hsa-miR-375-3p, hsa-miR-6739-5p, hsa-miR-106a-5p, hsa-miR-1976, hsa-miR-106b-5p, hsa-miR-6778-3p, hsa-miR-6790-3p, hsa-miR-3659, hsa-miR-33b-3p, hsa-miR-515-3p, hsa-miR-378a-5p, hsa-miR-519d-3p, hsa-miR-4466, hsa-miR-150-5p, hsa-let-7a-5p, hsa-miR-519e-3p, hsa-miR-640,
hsa-miR-186-3p, hsa-miR-93-5p, hsa-miR-3153, hsa-miR-3609, hsa-miR-877-3p, hsa-miR-744-5p, hsa-miR-548ah-5p, hsa-miR-6843-3p, hsa-miR-675-5p, hsa-let-7b-5p, hsa-miR-4796-3p, hsa-miR-17-5p, hsa-miR-4749-5p
